# positive regulation of muscle tissue development

Organism: Homo sapiens
Source: miEAA, miRPathDB GO Biological process mature

microRNAs (41):
hsa-miR-101-3p hsa-miR-103a-3p hsa-miR-124-3p hsa-miR-125a-5p hsa-miR-128-3p hsa-miR-130a-3p hsa-miR-140-5p hsa-miR-141-3p hsa-miR-144-3p hsa-miR-15a-5p hsa-miR-15b-5p hsa-miR-181a-5p hsa-miR-181b-5p hsa-miR-182-5p hsa-miR-195-5p hsa-miR-196b-5p hsa-miR-199a-3p hsa-miR-199a-5p hsa-miR-200a-3p hsa-miR-200b-3p hsa-miR-200c-3p hsa-miR-203a-3p hsa-miR-204-5p hsa-miR-205-5p hsa-miR-214-3p
hsa-miR-27a-3p hsa-miR-296-5p hsa-miR-33b-5p hsa-miR-34a-3p hsa-miR-363-3p hsa-miR-424-5p hsa-miR-429 hsa-miR-451a hsa-miR-497-5p hsa-miR-499a-3p hsa-miR-503-5p hsa-miR-574-3p hsa-miR-582-5p hsa-miR-607 hsa-miR-6838-5p hsa-miR-744-5p
